GO term: response to putrescine
Species: Arabidopsis thaliana
Database: Gene Ontology annotations
Description: Any process that results in a change in state or activity of a cell or an organism (in terms of movement, secretion, enzyme production, gene expression, etc.) as a result of a putrescine stimulus.
Identifier: GO:1904585
Synonyms: response to 1,4-Butanediamine; response to 1,4-Diaminobutane; response to tetramethylenediamine
Parent terms: is a response to nitrogen compound
Aspect: biological process
Evidence codes: IEA electronic annotation; IEP expression pattern

Genes annotated directly (6):
- At1g31672: involved in, IEA
- AT1G31690 (Copper amine oxidase family protein): involved in, IEP PMID:31862580; IEA
- AT1G31710 (Copper amine oxidase family protein): involved in, IEP PMID:31862580; IEA
- AT3G43670 (Copper amine oxidase family protein): involved in, IEP PMID:31862580; IEA
- AT4G12290 (Copper amine oxidase family protein): involved in, IEA
- CuAO1 (Copper amine oxidase family protein): involved in, IEP PMID:31862580; IEA
